GO term: chromatin remodeling
Organism: Drosophila melanogaster
Source: Gene Ontology annotations
Aspect: biological process
Evidence codes: IBA biological aspect of ancestor; IC inferred by curator; IDA direct assay; IEA electronic annotation; IGI genetic interaction; IMP mutant phenotype; IPI physical interaction; ISS sequence or structural similarity; NAS non-traceable author statement; TAS traceable author statement
A dynamic process of chromatin reorganization resulting in changes to chromatin structure. These changes allow DNA metabolic processes such as transcriptional regulation, DNA recombination, DNA repair, and DNA replication.
Identifier: GO:0006338
Synonyms: chromatin modeling; chromatin modelling; chromatin remodelling
Parent terms: is a chromatin organization
Child terms with annotated genes: nucleosome organization (111); epigenetic regulation of gene expression (218); transcription elongation-coupled chromatin remodeling (5); DNA repair-dependent chromatin remodeling (17)

Genes annotated directly (91):
- YL-1 (YL-1): involved in, NAS PMID:32432549; IBA
- Nurf-38: involved in, IDA PMID:11279013; IDA PMID:9784495
- Rcd5 (Reduction in Cnn dots 5): involved in, NAS PMID:16618800
- Mgtor (Megator): involved in, IMP PMID:20174442
- osa (osa): involved in, NAS PMID:33232675; IEA
- chif (chiffon): involved in, IDA PMID:30559249
- dre4 (dre4): involved in, NAS PMID:12815073
- Tip60 (Tat interactive protein 60kDa): involved in, IMP PMID:21494552; IEA
- polybromo (polybromo): involved in, IGI with Pc, Bap170 PMID:18299390; NAS PMID:33799739; IEA; IBA
- HDAC1 (Histone deacetylase 1): involved in, NAS PMID:27117189
- Ssrp (Structure specific recognition protein): involved in, NAS PMID:12815073
- Dsp1 (Dorsal switch protein 1): involved in, IMP PMID:11139505
- NSD (Nuclear receptor binding SET domain protein): involved in, IC PMID:37176149; IEA
- Mi-2 (Mi-2): involved in, NAS PMID:27117189; IEA; IBA
- pont (pontin): involved in, IC PMID:16618800; NAS PMID:16618800; NAS PMID:32432549; IBA
- Act42A (Actin 42A): involved in, NAS PMID:33799739
- Ada2a (transcriptional Adaptor 2a): involved in, IDA PMID:18327268; IBA
- Bap170 (Brahma associated protein 170kD): involved in, IGI with Pc, polybromo PMID:18299390; NAS PMID:33799739; IBA
- MRG15 (MORF-related gene 15): involved in, NAS PMID:32432549
- Ptip (PAX transcription activation domain interacting protein): involved in, IMP (part of heart development) PMID:39417277
- Nph (Nucleophosmin): involved in, IDA PMID:25228646; IBA
- okr (okra): involved in, IMP PMID:15105430
- DMAP1 (DNA methyltransferase 1 associated protein 1): involved in, NAS PMID:32432549; IEA
- MrgBP (MRG/MORF4L binding protein): involved in, NAS PMID:32432549
- Nap1 (Nucleosome assembly protein 1): involved in, IDA PMID:25228646
- E(bx) (Enhancer of bithorax): involved in, IDA PMID:11279013; IDA PMID:11583616; IMP PMID:12502740; IMP PMID:17507677; 1 more
- Arp5 (Actin-related protein 5): involved in, IMP PMID:16618800; NAS PMID:16618800; IBA; ISS PMID:16618800
- rept (reptin): involved in, IC PMID:16618800; NAS PMID:16618800; NAS PMID:32432549; IBA
- Caf1-55: involved in, IDA PMID:11279013; NAS PMID:27117189; IBA
- Bap111 (Brahma associated protein 111kD): involved in, IGI with brm PMID:11331758; IPI with brm PMID:11331758; NAS PMID:33232675; NAS PMID:33799739
- d4 (d4): involved in, NAS PMID:33232675
- Iswi (Imitation SWI): involved in, TAS PMID:10944116; IDA PMID:11279013; IDA PMID:11447119; NAS PMID:11447119; 4 more
- MBD-like (Methyl-CpG binding domain protein-like): involved in, NAS PMID:27117189
- Wdr82 (WD repeat domain 82): involved in, IMP (part of heart development) PMID:39417277
- MTA1-like (Metastasis associated 1-like): involved in, NAS PMID:27117189
- zld (zelda): involved in, IDA PMID:24909324; IDA PMID:26335633; IDA PMID:26335634; IDA PMID:30518940; 3 more
- Mt2 (Methyltransferase 2): involved in, IC PMID:12819212
- simj (simjang): involved in, NAS PMID:27117189; IBA
- Mnn1 (Menin 1): involved in, IMP (part of heart development) PMID:39417277
- Hel25E (Helicase at 25E): involved in, IMP PMID:9215899
- Trl (Trithorax-like): involved in, IDA PMID:26335634; IDA PMID:33720012; IDA PMID:8107823; IMP PMID:9878427
- dom (domino): involved in, IMP PMID:27578180; IBA; IEA
- Mocs2B (Molybdenum cofactor synthesis 2B): involved in, IDA PMID:18327268
- mor (moira): involved in, NAS PMID:33232675; NAS PMID:33799739; ISS PMID:9891050
- Arp6 (Actin-related protein 6): involved in, NAS PMID:32432549; IBA
- Clamp (Chromatin-linked adaptor for MSL proteins): involved in, IMP PMID:28838946; IDA PMID:34342574; IDA PMID:34849887
- Su(var)3-9 (Suppressor of variegation 3-9): involved in, IMP PMID:12944428
- brm (brahma): involved in, IDA PMID:12356740; NAS PMID:33232675; NAS PMID:33799739; ISS PMID:7579694
- NC2beta (Negative Cofactor 2beta): involved in, IDA PMID:18327268
- D12 (D12): involved in, IDA PMID:18327268; IBA
- Sgf29 (SAGA-associated factor 29kDa): involved in, IDA PMID:18327268
- P32 (P32): involved in, IDA PMID:25228646
- Gcn5 (Gcn5 acetyltransferase): involved in, IDA PMID:18327268; IBA; IEA
- Ada2b (transcriptional Adaptor 2b): involved in, IDA PMID:12482983; IDA PMID:30559249; IBA
- Bap60 (Brahma associated protein 60kD): involved in, NAS PMID:33232675; NAS PMID:33799739
- CG31917 (uncharacterized protein): involved in, IMP PMID:36166470; IEA
- Act5C (Actin 5C): involved in, IC PMID:16618800; NAS PMID:16618800; NAS PMID:33232675; NAS PMID:33799739
- MEP-1 (MEP-1): involved in, NAS PMID:27117189
- Arp8 (Actin-related protein 8): involved in, IMP PMID:16618800; NAS PMID:16618800; ISS PMID:16618800
- ash2 (absent, small, or homeotic discs 2): involved in, IMP PMID:17466076
- Bicra: involved in, IMP PMID:33232675; NAS PMID:33232675
- Bap55 (Brahma associated protein 55kD): involved in, NAS PMID:32432549; NAS PMID:33232675; NAS PMID:33799739; IBA; 1 more
- Hers (Histone gene-specific Epigenetic Repressor in late S phase): involved in, IMP PMID:22365829
- Gas41 (Gas41): involved in, NAS PMID:32432549; IBA
- Hcf (Host cell factor): involved in, IDA PMID:18327268; NAS PMID:32432549; IBA
- CtBP (C-terminal Binding Protein): involved in, IDA PMID:22426536
- Brd7-9 (Bromodomain containing 7/9): involved in, NAS PMID:33232675; NAS PMID:33799739
- Ino80 (INO80 complex subunit): involved in, NAS PMID:16618800; IEA; IBA
- G9a (G9a): involved in, IC PMID:16963494; IEA
- Nup153 (Nucleoporin 153kD): involved in, IMP PMID:20174442
- Chrac-14: involved in, IDA PMID:10856248; NAS PMID:11447119; IDA PMID:18327268
- wds (will die slowly): involved in, IDA PMID:18327268
- CDK2AP1 (CDK2-associated protein 1): involved in, NAS PMID:27117189
- pho (pleiohomeotic): involved in, IC PMID:16618800; NAS PMID:16618800
- Jarid2 (Jumonji, AT rich interactive domain 2): involved in, IMP PMID:22354997; IBA
- Acf: involved in, IDA PMID:11447119; NAS PMID:11447119; IEA
- Invadolysin (invadolysin): involved in, IMP PMID:15557119
- BCL7-like (BCL7-like): involved in, NAS PMID:33232675
- CG10555 (uncharacterized protein): involved in, NAS PMID:33232675
- Atac1 (Ada2a-containing complex component 1): involved in, IDA PMID:18327268
- Atac2 (Ada2a-containing complex component 2): involved in, IDA PMID:18327268
- CG8677 (uncharacterized protein): involved in, NAS PMID:18454204
- Atac3 (Ada2a-containing complex component 3): involved in, IDA PMID:18327268
- tou (toutatis): involved in, IDA PMID:22426536
- Nlp (Nucleoplasmin): involved in, IDA PMID:25228646; IBA
- Ada3 (transcriptional Adaptor 3): involved in, IDA PMID:18327268
- Snr1 (Snf5-related 1): involved in, NAS PMID:33232675; NAS PMID:33799739; IEA; IBA; 1 more
- Brd8 (Bromodomain containing 8): involved in, NAS PMID:32432549
- Chrac-16: involved in, IDA PMID:10856248; NAS PMID:11447119; IBA
- e(y)3 (enhancer of yellow 3): involved in, IGI with Pc PMID:18299390; NAS PMID:33799739
- Psc (Posterior sex combs): involved in, IDA PMID:11583617

Genes annotated directly: involved in, IEA (52):
aurA, ball, Cdc7, Cdk1, CG10395, CG10445, CG10600, CG10909, CG1894, CG4049, CG4565, CG7376, chm, E(z), Fib, grp, ham, Haspin, HDAC3, HDAC4, HDAC6, Hel89B, HemK2, Hmt4-20, Ing3,
JMJD5, JMJD6, Kdm3, lds, Lpt, Naa40, Naa60, nej, NO66, Ntmt, Set1, Set2, Set8, Sirt1, Sirt2, Sirt4, Sirt6, Smyd3, Smyd4-1, Smyd4-2, Smyd4-3, Smyd4-4, Su(var)3-3, Taf1, trr,
trx, Utx

Genes annotated directly: involved in, IBA (29):
ADD1 Alh Art1 Art2 Art3 Art6 Art7 Art9 Br140 CG15439 CG2652 CG32152 CG33230 CG43902 CG6026 Chd3 Dek ear fs(1)h HmgD HmgZ Jasper kis msl-1 rno
tbrd-1 TFAM tHMG1 tHMG2

Genes annotated directly: involved in, IEA; IBA (4):
- Hira (hira)
- CG18004 (uncharacterized protein)
- dve (defective proventriculus)
- CG12659 (uncharacterized protein)

Genes annotated directly: involved in, IBA; IEA (6):
- Art4 (Arginine methyltransferase 4)
- Art8 (Arginine methyltransferase 8)
- Kdm2 (Lysine demethylase 2)
- Kdm4A (Lysine demethylase 4A)
- Kdm4B (Lysine demethylase 4B)
- Kdm5 (Lysine demethylase 5)

Complexes and other annotated entities (24):
- ACF chromatin remodeling complex: involved in, IEA
- ADA complex: involved in, IEA
- ATAC histone acetyltransferase complex: involved in, IEA
- Brahma SWI/SNF ATP-dependent chromatin remodeling complex: involved in, NAS PMID:33232675
- CHAT histone acetyltransferase complex: involved in, IEA
- CHRAC chromatin remodeling complex: involved in, NAS PMID:11447119
- COMPASS complex: involved in, IEA
- dRING-associated factors complex: involved in, IEA
- Enok histone acetyltransferase complex: involved in, IEA
- FACT complex: involved in, NAS PMID:12815073
- Histone-lysine N-methyltransferase TRX complex: involved in, IEA
- Histone-lysine N-methyltransferase/demethylase TRR complex: involved in, IEA
- INO80 chromatin remodeling complex: involved in, NAS PMID:16618800
- Mi2/NuRD nucleosome remodeling and deacetylase complex: involved in, NAS PMID:27117189
- Non-canonical BRAHMA-associated SWI/SNF ATP-dependent chromatin remodeling complex: involved in, NAS PMID:33232675
- NoRC chromatin remodelling complex: involved in, IEA
- NuA4 histone acetyltransferase complex: involved in, IEA
- NuRF nucleosome remodelling factor: involved in, IEA
- Polybromo-containing BRAHMA associated proteins complex: involved in, NAS PMID:33799739
- RSF complex: involved in, NAS PMID:18454204
- SAGA complex: involved in, IEA
- SWR1 chromatin remodelling complex: involved in, NAS PMID:32432549
- ToRC chromatin remodelling complex: involved in, IEA
- Trithorax acetylation complex 1: involved in, IEA

Further genes annotated to more specific terms (245):
His4:CG33871, Cp190, His3:CG33809, tna, HP6, His4:CG33897, CG11247, CG6204, Panx, His2A:CG33856, His3:CG33848, AGO1, mil, tara, CG5877, His4r, His3:CG33812, His2A:CG33853, Nipped-A, His2A:CG33829, ocm, His4:CG33893, His2Av, Elp1, His1:CG33834,
His3:CG33821, His3:CG33827, rhi, His3:CG33830, scny, HDAC11, His4:CG33909, mof, Mekk1, CG10931, His4:CG33895, Pcf11, CG1602, His4:CG33903, Dp1, His4:CG33881, Caf1-180, His3:CG33845, His1:CG33801, His4:CG33889, Phs, His2A:CG33826, His2A:CG33862, His2A:CG33835, Su(var)2-10,
CG18171, Parg, Chd1, CG5013, His4:CG33873, His3:CG33818, lncRNA:roX1, CoRest, Tet, Act87E, Dcr-2, ph-d, Su(var)2-HP2, yuri, CG10038, Sce, CG8289, Pc, Lhr, phol, lolal, scf, BigH1, His2A:CG33817, His4:CG33891,
htt, Df31, Opbp, His4:CG33883, Spt5, wde, His3:CG33815, dpn, BubR1, His1:CG33846, CG4496, His3:CG33803, psq, Oxp, Smyd5, Fmr1, nxf2, His4:CG33905, His2A:CG33865, His4:CG31611, His3:CG33842, Bin1, msl-2, cid, His1:CG33840,
His1:CG33831, Etl1, Hmr, His4:CG33885, His3:CG33806, ph-p, dikar, His2A:CG33850, upSET, His1:CG33804, Ulp1, Nxt1, His1:CG33861, wge, arx, wash, gpp, z, CG3407, His1:CG33828, His4:CG33877, Elba2, Chro, His2A:CG33844, Elba3,
Spps, His4:CG33875, HP1c, piwi, His2A:CG31618, His4:CG33901, lncRNA:flam, His3:CG33857, His1:CG33855, Ibf2, His3:CG33866, msl-3, Scm, e(y)2, His3:CG33833, CTCF, His1:CG33810, mle, Ndf, His1:CG33819, HP1e, Top2, His1:CG33822, CG8569, aub,
mael, JIL-1, His3.3A, AGO2, Rm62, His1:CG33858, mute, SuUR, CG3708, Top3beta, Mettl3, vir, His3:CG33860, esc, sov, His2A:CG33859, His1:CG33813, Kr, His2A:CG33832, His1:CG33837, LamC, ctp, loqs, jing, Elba1,
His1:CG33864, Su(var)205, spn-E, enok, spt4, His1:CG33816, Spt6, Asx, His4:CG33907, Atf-2, His4:CG33869, His1:CG31617, Hat1, bsd, His1:CG33852, Tdg, His2A:CG33841, His4:CG33887, His2A:CG33814, Su(var)3-7, His3:CG33824, His3:CG33854, Lam, Sirt7, lncRNA:roX2,
His3:CG33839, Pp2C1, His3:CG33863, HP1b, His1:CG33825, Tdrd3, Nup93-1, His3:CG33836, CG7137, His1:CG33843, dop, His2A:CG33847, Pcl, XNP, Unr, Sxl, Su(z)2, Ibf1, lwr, Set, His1:CG33849, His4:CG33899, tefu, His2A:CG33823, Su(z)12,
corto, scrt, CG5815, Setx, Hpf1, ash1, escl, His2A:CG33808, His2A:CG33820, His2A:CG33838, His3:CG31613, Sumo, Caf1-105, His3:CG33851, His4:CG33879, su(Hw), egg, Sfmbt, His1:CG33807, caly
